tnk1
Homo sapiens, Harmonizome dataset GeneRIF Biological Term Annotations

tyrosine kinase, non-receptor, 1. The protein encoded by this gene belongs to the tyrosine protein kinase family. Tyrosine protein kinases are important regulators of intracellular signal transduction pathways, mediating cellular proliferation, survival, and development. This gene is highly expressed in fetal tissues and at lower levels in few adult tissues, thus may function in signaling pathways utilized broadly during fetal development, and more selectively in adult tissues. It plays a negative regulatory role in the Ras-Raf1-MAPK pathway, and knockout mice have been shown to develop spontaneous tumors, suggesting a role as a tumor suppressor gene. Alternatively spliced transcript variants encoding different isoforms have been found for this gene. [provided by RefSeq, Oct 2011] (NCBI Entrez Gene Database, 8711)

Set type: biological term
Association: gene-biological term associations from literature-supported statements describing functions of genes
Measurement: association by literature curation

Genes (4):
TNK1, NFKB1, STAT1, TNF
